Compounds and their targets, DrugCentral
Organism: Influenza A virus (A/WSN/1933(H1N1))

laninamivir octanoate hydrate: Neuraminidase (B4URF0; pIC50 8.89; enzyme)
oseltamivir: Neuraminidase (B4URF0; pIC50 10.22; enzyme)
peramivir: Neuraminidase (B4URF0; pIC50 10.15; enzyme)
quercetin: Neuraminidase (B4URF0; pIC50 5.66; enzyme)
rutoside: Neuraminidase (B4URF0; pKi 4.47; enzyme)
zanamivir: Neuraminidase (B4URF0; pIC50 8.62; enzyme)
